GO term: immune response in gut-associated lymphoid tissue
Species: Homo sapiens
Database: Gene Ontology annotations
Description: Immune response taking place in the gut-associated lymphoid tissue (GALT). GALT includes Peyer's patches, appendix, and solitary lymph nodules.
Identifier: GO:0002387
Synonyms: immune response in GALT
Parent terms: is a immune response
Child terms with annotated genes: tolerance induction in gut-associated lymphoid tissue (4); immune response in nasopharyngeal-associated lymphoid tissue (1)
Aspect: biological process
Evidence codes: NAS non-traceable author statement

Genes annotated directly (2):
- ITGA4 (integrin subunit alpha 4): involved in, NAS PMID:7687523
- ITGB7 (integrin subunit beta 7): involved in, NAS PMID:7687523

Complexes and other annotated entities (1):
- Integrin alpha4-beta7 complex: involved in, NAS PMID:7687523

Further genes annotated to more specific terms (5):
- BPIFA1 (BPI fold containing family A member 1)
- PRDM16 (PR/SET domain 16)
- RORC (RAR related orphan receptor C)
- ZBTB16 (zinc finger and BTB domain containing 16)
- ZBTB46 (zinc finger and BTB domain containing 46)
